# Dexverapamil

Organism: Homo sapiens
Source: Probes & Drugs

Targets (7):
- ABCB1 (ATP binding cassette subfamily B member 1): inhibitor; biochemical pActivity 5.71; cellular pActivity 5.42
- ABCC1 (ATP binding cassette subfamily C member 1 (ABCC1 blood group)): cellular pActivity 7.46
- CYP3A4 (cytochrome P450 family 3 subfamily A member 4): biochemical pActivity 5.24
- GAA (alpha glucosidase): biochemical pActivity 4.3
- HTT (huntingtin): biochemical pActivity 4.45
- LMNA (lamin A/C): biochemical pActivity 4.95
- MAPT (microtubule associated protein tau): biochemical pActivity 5.05
